GO term: cystathionine gamma-lyase activity
Species: Bos taurus
Database: Gene Ontology annotations
Description: Catalysis of the reaction: L-cystathionine + H2O = 2-oxobutanoate + L-cysteine + NH4+.
Identifier: GO:0004123
Parent terms: is a carbon-sulfur lyase activity
Aspect: molecular function
Evidence codes: IBA biological aspect of ancestor; IEA electronic annotation; ISS sequence or structural similarity

Genes annotated directly (2):
- A0A3Q1M2L1: enables, IBA
- CTH (cystathionine gamma-lyase): enables, ISS; IBA; IEA
